Organism: Homo sapiens
Source: ChEA3 tissue library, adipose
Content: genes co-expressed with the factor in samples of this tissue

Co-expressed genes (300):
MSH5, DNAJA4, SETD6, ARHGEF39, ATXN7L1, SP140L, AC093838.4, MVB12B, OLA1P2, ZNF169, FAM117A, RP11-192H23.4, DNAAF1, ZC3H13, DRAXIN, FAM221A, RP11-545A16.3, XKR5, HNRNPA3P3, PTPRCAP, CRIPAK, AC104389.1, ARVCF, DDX51, ZNF726,
ADGRG5, AC104389.2, RBMS2P1, RHOQP2, CTD-2647E9.1, ADIPOR1P2, RP11-349N19.2, PLEKHA6, KLF1, MTCO1P53, RP11-677N16.1, CTD-3148I10.9, RP11-162A23.5, RPL5P22, RPL37AP1, GYPB, VPS26BP1, CCDC83, RP11-1074O12.1, TNPO2, S1PR4, ACP4, RP1-179P9.3, RP11-114M5.1, SYN1,
SPATA22, CDKN2D, HEMK1, LCN15, LIPT1, PLAGL2, FAAP24, ATCAY, ZNF767P, HMGN2P46, NPHP1, LTO1, CPAP, BCL7B, SNX29P2, DIPK1B, CLYBL, NANOG, ARID3B, CTD-2349B8.1, ST3GAL3, PMS2P4, TAFAZZIN, SIDT2, SPRY3,
RP11-104C4.6, TMT1B, PVRIG, FEZF2, SMG7, TFCP2, ZMIZ1, BCL6, GSK3A, HBD, AC006486.9, HBG1, RP11-568K15.1, IGF1, GYPE, AC240274.1, GRAMD4P3, NAF1, TRIM58, SP2, ATAT1, SERPING1, BORCS8-MEF2B, FAXDC2, H2BC7,
TSPAN14, SIRT3, TSPOAP1, RPL30P14, RBPMS2, ZSCAN12, RNF20, CBFA2T2, ZNF830, SRRM1, WDR62, RTF1, STAG3L3, MIOS, DHDDS, DHX58, HDAC6, ZNF696, CLN8, CCDC92, ZNF793, SLC7A6OS, SSH3, SH3KBP1, TCF7L1,
H2BC15, STK35, C15orf40, LGI2, RAB7A, ZNF850, FGD2, WASF2, GLB1L, TCF7L2, MTATP6P1, PHOSPHO1, ZNF473, PTPN18, TMEM220, MED28, TNFSF14, RAD50, EPB41L1, APOD, HPS4, PAQR4, FILIP1L, ANKRD54, RP11-384K6.6,
PUS7, COPS7B, RP11-382A20.3, DCK, ZMIZ2, RBPMS, KIAA1143, OSBPL1A, ZNF212, NPRL3, PROSER1, CIMAP1B, PPP1R13B, TOP6BL, ZXDA, TESK1, TJP1, VSTM4, SLC17A7, FNBP4, SHARPIN, VAV1, USB1, PHF12, SEC31B,
DCAF5, PHACTR4, APOL4, SRRM2, ARHGAP17, IL18BP, MT-ND4L, MPHOSPH8, RNASE13, KIAA1549, NPIPA8, CAPNS1, CEP95, NUBPL, DEDD2, LIX1L, UBE2R2, TEKT4P2, ACTMAP, TAF1A, POM121C, CCDC28B, PPP1R3E, SEMA6A, GRK3,
ATP4A, MAPT, MLLT3, CRTC2, SLF2, ZFP36L1, HEPN1, THPO, TMEM198B, GPAA1P2, PRPSAP1, TIGD6, PLA2G2A, WHAMM, UBE2V1, POM121, C5AR2, GIMAP1, CISH, ARID4A, ABAT, PRDM2, STXBP1, HPSE2, ANKHD1-EIF4EBP3,
ZNF302, RNLS, SLC16A2, CCDC66, NBPF15, LHFPL6, FAM107A, ICOSLG, KCNC4, ITSN1, GPHN, WDR73, FAM219A, GPATCH8, CD34, PML, GABBR1, GBP4, SYVN1, FAM178B, NSRP1, CCDC28A, CPSF7, PIK3C2B, RP11-231C14.4,
NXF1, ATN1, SLC9A4, KIAA1671, NPIPB11, SP7, LINS1, RUNX1T1, MUC3A, MLXIPL, EIF5B, UPF3A, MYORG, WDR90, ERICH4, LY6G5B, PNN, HSPB6, DROSHA, GSTM2, MAP4, TREM1, SCN4B, ZDHHC14, GNAL,
ARPIN, SCN4A, NPIPB5, PTPN3, SLC6A16, ALKBH4, MT-ND5, CARF, CYB5R3, DEPP1, NPIPB3, STK33, TAF3, RCOR1, RNF207, TTLL3, APLNR, EPHX1, PCDH1, BORCS8, SYNPO, FBRSL1, GNG7, DENND2A, PHF21A

Transcription factor: IKZF4 (IKAROS family zinc finger 4)
